decreased digestive secretion
Mus musculus, Mouse Genome Informatics, Mammalian Phenotype annotations of single-gene genotypes

reduction in the production and/or release of a physiologically active substance (usually but not exclusively in liquid form) from a cell or a gland of the digestive system

Identifier: MP:0000505
Synonyms: reduced digestive secretion
Parent terms: is a abnormal digestive secretion

Genes whose perturbation gives this phenotype (13):
- Chrm3 (cholinergic receptor, muscarinic 3, cardiac): Chrm3<tm1Mmt>/Chrm3<tm1Mmt> PMID:15691866
- Chrm5 (cholinergic receptor, muscarinic 5): Chrm5<tm1Minm>/Chrm5<tm1Minm> PMID:15691866
- Clic5 (chloride intracellular channel 5): Clic5<jbg>/Clic5<jbg> PMID:20357015
- Cpe (carboxypeptidase E): Cpe<fat>/Cpe<fat> PMID:9893169
- Foxq1 (forkhead box Q1): Foxq1<tm1Wen>/Foxq1<tm1Wen> PMID:18544931
- Hrh2 (histamine receptor H2): Hrh2<tm1Wtn>/Hrh2<tm1Wtn> PMID:10862789; Hrh2<tm1Yfks>/Hrh2<tm1Yfks> PMID:12729842
- Kcne2 (potassium voltage-gated channel, Isk-related subfamily, gene 2): Kcne2<tm1Gwab>/Kcne2<tm1Gwab> PMID:16754665; Kcne2<tm1Gwab>/Kcne2<+> PMID:16754665
- Muc1 (mucin 1, transmembrane): Muc1<tm1Gend>/Muc1<tm1Gend> PMID:18719000
- Nos2 (nitric oxide synthase 2, inducible): Nos2<tm1Mrl>/Nos2<tm1Mrl> PMID:18719000
- Prkg2 (protein kinase, cGMP-dependent, type II): Prkg2<tm1Pfe>/Prkg2<tm1Pfe> PMID:8953039
- Ptgs1 (prostaglandin-endoperoxide synthase 1): Ptgs1<tm1Unc>/Ptgs1<tm1Unc> PMID:15542509
- Slc26a9 (solute carrier family 26, member 9): Slc26a9<tm1Sole>/Slc26a9<tm1Sole> PMID:19004773; Slc26a9<tm1Sole>/Slc26a9<+> PMID:19004773
- Sytl2 (synaptotagmin-like 2): Sytl2<tm1Mitf>/Sytl2<tm1Mitf> PMID:16716193
